Organism: Caenorhabditis elegans
Source: Gene Ontology annotations
Aspect: biological process
Further genes annotated only to more specific terms: 481
Evidence codes: IBA biological aspect of ancestor; IDA direct assay; IEA electronic annotation; IMP mutant phenotype

Genes annotated directly (5):
- oct-1 (Organic cation transporter 1): involved in, IMP PMID:10209228; IEA
- acr-3 (Acetylcholine receptor subunit beta-type acr-3): involved in, IDA PMID:9606719
- unc-38 (Acetylcholine receptor subunit alpha-type unc-38): involved in, IDA PMID:8581398; IDA PMID:9606719
- lev-1 (Acetylcholine receptor subunit beta-type lev-1): involved in, IMP PMID:15280391
- acr-2 (Acetylcholine receptor subunit beta-type acr-2): involved in, IDA PMID:8581398

Genes annotated directly: involved in, IEA (396):
best-24, slc-30A5, Y51A2D.18, B0454.6, Y59A8B.21, F56A4.10, best-23, pept-1, exp-2, mct-6, trp-2, best-12, tax-2, mct-1, nca-2, best-9, T04B8.5, cnnm-1, Y71G12B.25, best-26, gon-2, nhx-3, best-7, Y4C6B.4, F10E7.9,
M117.1, Y39B6A.41, F17E5.2, aqp-1, best-20, T22F3.11, Y71G10AR.4, C06H5.6, T11G6.2, pmp-2, R11E3.2, inx-17, zipt-3, slc-17.9, cnnm-4, spin-1, slc-5A12, inx-15, K11D9.3, eat-5, inx-10, ptr-2, C18H9.5, Y19D10A.4, cdf-2,
Y57G11C.23, che-7, shl-1, K09C4.5, inx-5, F48E3.2, K09C4.4, slc-17.2, F47B8.10, best-22, K08H10.6, shw-3, T25D3.4, best-8, pept-2, inx-2, F10G7.5, kvs-2, pmp-5, pmp-1, aqp-3, sfxn-1.2, F23F12.13, best-4, C09B9.85,
slc-25A21, T28C12.2, R02F11.3, sulp-8, inx-21, vglu-2, F41C3.2, K05F1.6, cdf-1, slc-25A42, pmp-3, C47E12.2, best-2, spin-2, ncx-10, F59A1.13, Y51B9A.6, spp-5, abt-1, nhx-9, best-19, cima-1, abt-5, C53B4.3, Y19D10A.11,
slc-17.3, C25E10.5, mfsd-8.4, inx-19, oct-2, Y37A1A.3, sfxn-1.4, best-6, sulp-3, W03C9.6, slcf-1, egl-2, hpo-12, B0361.11, C44C10.3, cng-2, zipt-11, best-3, inx-3, Y4C6B.3, F58G11.4, pes-23, kqt-2, hrg-13, Y15E3A.4,
unc-17, best-25, K08C7.1, suex-2, aat-1, best-10, H11E01.2, vpat-1, C35A5.3, C09D4.1, mct-2, T05A1.5, sulp-5, F17C11.12, T18D3.9, F52F10.2, kvs-5, Y70G10A.3, slcf-2, sulp-4, M03A1.8, ncx-2, Y59E9AL.4, sfxn-1.3, inx-11,
K09C4.2, C03B1.13, aqp-6, best-16, T19D12.10, inx-18, Y61A9LA.1, spin-3, T28H11.8, fpn-1.1, aat-6, C51E3.6, F11D5.5, K08F9.1, inx-16, Y43D4A.4, F45E10.2, W01B6.3, trpl-3, ocr-1, nhx-6, ant-1.3, aat-8, tmem-184, trpa-1,
shw-1, slc-25A18.2, T22F3.8, nkcc-1, T28C12.1, kcc-1, cho-1, fdgt-2, mfsd-8.1, ced-9, best-15, ZK829.9, F23F1.6, nhx-1, F44E7.7, cng-3, slo-1, B0252.3, K02F3.2, egl-19, F56A4.12, F14D7.6, clh-1, ant-1.2, slc-17.7,
aat-4, inx-7, aqp-8, srsx-34, inx-12, slc-17.8, best-11, Y32F6B.1, slc-17.1, spin-4, C50D2.2, T11G6.4, best-14, slc-17.4, hrg-14, zipt-15, zipt-2.2, inx-20, F47E1.2, mfsd-8.2, T01H3.3, pmp-4, lelo-2, mct-5, aqp-2,
mct-4, aqp-12, sulp-2, ttm-1, kqt-1, R07B7.10, sulp-1, T22F3.10, clh-3, slc-17.6, kvs-1, T11G6.3, clh-4, unc-68, sfxn-1.1, egl-36, best-21, cnnm-2, nlr-1, unc-103, F23F12.3, unc-2, nstp-2, F32H5.4, nstp-1,
svop-1, slc-17.5, C39E9.7, smvt-1, pept-3, fdgt-1, osta-1, sfxn-1.5, zipt-16, zipt-17, ptr-14, shk-1, C46C2.2, F11A5.9, hut-1, svct-1, best-5, Y73E7A.3, mct-3, T09F3.2, K11G9.5, F53H8.3, zipt-2.3, F25B4.7, unc-77,
Y53F4B.12, T07G12.2, best-18, C13C4.6, T19D12.9, pbo-4, tax-4, K09C4.1, R07E3.4, zipt-2.4, vdac-1, kcc-3, ant-1.4, kvs-4, Y19D10A.5, sfxn-2, kvs-3, osta-2, inx-6, R09B5.11, kcc-2, inx-22, ocr-2, T07G12.4, T12B3.2,
inx-8, ncx-4, T02B11.6, nhx-5, R10D12.1, C25E10.4, C01B4.8, nhx-2, zipt-7.2, ncx-7, Y39E4B.5, F13B12.2, best-13, sulp-6, che-6, ced-7, C01B4.7, ncx-6, aqp-4, zipt-9, aqp-7, ncx-5, gtl-2, vglu-3, zipt-1,
kqt-3, inx-13, mfsc-1, itr-1, C42C1.8, ucp-4, sfxn-5, slc-25A18.1, K09E9.1, inx-14, PDB1.1, T08B1.1, aqp-5, C05G5.1, T10C6.6, aat-9, sulp-7, F21G4.1, F53B1.8, aat-2, abt-2, mfsd-10, cnnm-5, tomm-40, best-1,
eat-4, F11D5.7, abt-4, cnnm-3, inx-9, Y66D12A.13, zipt-2.1, ncx-9, aat-5, K02G10.5, ncx-3, T22F7.1, misc-1, C18D1.2, ZK892.3, ncx-8, M162.5, clh-2, gem-1, cat-1, vnut-1, trpl-4, mfsd-8.5, ant-1.1, F47E1.4,
W04C9.6, str-176, slc-30A9, ocr-3, best-17, fpn-1.2, mfsd-8.3, F10C2.7, osta-3, D1046.4, C42C1.19, K07G5.5, aat-3, aat-7, C35A11.4, ZK185.5, T22F3.7, F56C9.3, zipt-7.1, zipt-13, slc-25A10

Genes annotated directly: involved in, IEA; IBA (52):
- abtm-1
- B0285.6 (putative transporter B0285.6)
- cft-1
- chtl-1 (Choline transporter-like protein 1)
- F41E7.2
- haf-1 (HAlF transporter (PGP related))
- haf-2 (ABC-type antigen peptide transporter)
- haf-3
- haf-4 (ABC-type antigen peptide transporter)
- haf-6 (ABC transporter ATP-binding protein;Mitochondrial potassium channel ATP-binding subunit)
- haf-7 (HAlF transporter (PGP related))
- haf-8 (HAlF transporter (PGP related))
- haf-9 (ABC-type antigen peptide transporter)
- hmit-1.1 (Proton myo-inositol cotransporter hmit-1.1)
- hmit-1.2 (Proton myo-inositol cotransporter hmit-1.2)
- hmit-1.3 (Proton myo-inositol cotransporter hmit-1.3)
- hmt-1 (Heavy metal tolerance factor 1)
- mrp-1 (ABC-type glutathione-S-conjugate transporter)
- mrp-2 (ABC-type glutathione-S-conjugate transporter)
- mrp-3
- mrp-4 (Multidrug resistance-associated protein 1)
- mrp-5 (Multidrug resistance-associated protein 5)
- mrp-6 (Multidrug resistance-associated protein lethal(2)03659)
- mrp-7 (Multidrug resistance protein mrp-7)
- mrp-8 (Multidrug resistance-associated protein 1)
- nac-1 (Sodium-dependent low-affinity dicarboxylate transporter 1)
- nac-2 (Sodium-dependent high-affinity dicarboxylate transporter 2)
- nac-3 (Sodium-dependent high-affinity dicarboxylate transporter 3)
- pgp-1 (Multidrug resistance protein pgp-1)
- pgp-10 (P-GlycoProtein related)
- pgp-11 (P-GlycoProtein related)
- pgp-12 (P-GlycoProtein related)
- pgp-13 (P-GlycoProtein related)
- pgp-14 (P-glycoprotein 14)
- pgp-2 (ABC-type xenobiotic transporter)
- pgp-3 (Multidrug resistance protein pgp-3)
- pgp-4 (P-GlycoProtein related)
- pgp-5 (P-GlycoProtein related)
- pgp-6 (P-GlycoProtein related)
- pgp-7 (P-GlycoProtein related)
- pgp-8 (P-GlycoProtein related)
- pgp-9 (P-GlycoProtein related)
- pst-1 (Adenosine 3'-phospho 5'-phosphosulfate transporter 1)
- pst-2 (Adenosine 3'-phospho 5'-phosphosulfate transporter 2)
- slc-25A32 (Mitochondrial folate transporter/carrier)
- slc-46A (Solute carrier family 46 member 3)
- slc-9B.1
- slc-9B.2
- slcr-46.1 (SoLute Carrier family Related)
- slcr-46.3 (Proton-coupled folate transporter)
- wht-1 (ABC transporter ATP-binding protein/permease wht-1)
- wht-4 (ABC transporter domain-containing protein)

Genes annotated directly: involved in, IBA (15):
abch-1, abcx-1, abts-1, abts-2, abts-3, bus-12, catp-8, nstp-4, slcr-46.2, wht-2, wht-3, wht-5, wht-6, wht-7, wht-8

GO term: transmembrane transport
The process in which a solute is transported across a lipid bilayer, from one side of a membrane to the other.
Identifier: GO:0055085
Synonyms: membrane transport
Parent terms: is a transport; is a cellular process
Child terms with annotated genes: amino acid transmembrane transport (49); nucleotide-sugar transmembrane transport (15); polyol transmembrane transport (6); carbohydrate transmembrane transport (40); monoatomic ion transmembrane transport (508); vacuolar transmembrane transport (2); phosphate ion transmembrane transport (14); vitamin transmembrane transport (4); oligopeptide transmembrane transport (3); RNA import into mitochondrion (3); sodium-independent organic anion transport (8); azole transmembrane transport (1); cytosol to endoplasmic reticulum transport (1); protein transmembrane transport (40); ammonium transmembrane transport (6); purine-containing compound transmembrane transport (14); pyrimidine-containing compound transmembrane transport (2); import across plasma membrane (44); export across plasma membrane (14); cytosol to Golgi apparatus transport (3); nucleoside transmembrane transport (9); nucleotide transmembrane transport (13); S-adenosyl-L-methionine transmembrane transport (1); polyamine transmembrane transport (3); sulfate transmembrane transport (9); carnitine transmembrane transport (1); O-acyl-L-carnitine transmembrane transport (1); carboxylic acid transmembrane transport (64); mitochondrial transmembrane transport (32)
